Organism: Gallus gallus
Source: Gene Ontology annotations
Aspect: cellular component
Evidence codes: IEA electronic annotation

Genes annotated directly (3):
- ATF4 (activating transcription factor 4): located in, IEA
- FBXO7 (F-box protein 7): located in, IEA
- HERPUD1 (homocysteine inducible ER protein with ubiquitin like domain 1): located in, IEA

GO term: Lewy body core
The center portion of a Lewy body. In Parkinson's disease, it contains a matted meshwork of filaments.
Identifier: GO:1990037
Parent terms: is a cellular anatomical structure; part of Lewy body
